Inorganic phosphate measurement
Homo sapiens, DisGeNET, all sources

UMLS: C0523827
Class: Laboratory Procedure

Score 0.1 to 0.3 (11):
ALPL, CSTA, ENPP3, PHEX, RAP1GAP, SLC34A1, RGS14, FERRY3, IP6K3, AHI1-DT, LINC01482
